# FR-135313

Organism: Homo sapiens
Source: Probes & Drugs

Targets (11):
- HDAC1 (histone deacetylase 1): biochemical pActivity 8.95
- HDAC10 (histone deacetylase 10): biochemical pActivity 8.73
- HDAC11 (histone deacetylase 11): biochemical pActivity 7.57
- HDAC2 (histone deacetylase 2): biochemical pActivity 8.85
- HDAC3 (histone deacetylase 3): biochemical pActivity 8.6
- HDAC4 (histone deacetylase 4): biochemical pActivity 6.33
- HDAC6 (histone deacetylase 6): biochemical pActivity 6.48
- HDAC7 (histone deacetylase 7): biochemical pActivity 5.62
- HDAC8 (histone deacetylase 8): biochemical pActivity 7.59
- HDAC9 (histone deacetylase 9): biochemical pActivity 4.92
- NCOR2 (nuclear receptor corepressor 2): biochemical pActivity 8.28
